# ZNF654 (zinc finger protein 654)

Organism: Homo sapiens
Source: ChEA3 tissue library, lung
Content: genes co-expressed with the factor in samples of this tissue

Co-expressed genes (300):
RAB8B, SLC71A1, UBE2D3, RLF, CNOT8, KDM4C, KLHL28, KMT2E, TANK, MORC3, ZNF800, TUT7, PNRC1, HBP1, ATF2, ZBTB1, TRAF6, BLTP3B, ZNF292, TOPORS, GNA13, GPBP1, TENT2, CCSER2, LCP1,
CD53, ZNF143, IL2RG, FOXN2, SLC2A3, ID2, CYTIP, PIM2, CD96, SEC24B, FBXO42, CEP85L, BTG1, CRLF3, MYNN, P2RY10, SMG1P2, SAMTOR, PNPLA8, ZNF136, ZNF699, SP4, BMAL1, USP15, ZNF644,
RASA2, CCDC117, DENND1B, R3HCC1L, KCNA3, MYO1G, FGFR1OP2, PTPN22, CBLL1, ARAP2, CBLB, ATF7IP, PTPRC, TRIM23, CYFIP2, P4HA1, GABPB1, RSBN1, INPP5D, ERP44, DNAJB9, TAP1, EVI2A, LTN1, LATS1,
AC125232.1, DUSP10, HERPUD2, GBP2, PIK3IP1, TIFA, JAK1, ABHD13, RAPGEF6, NOD2, CDC42SE2, PPP3CC, PPP1R12A, SARAF, ARHGEF3, KDM5A, STK17A, LSP1, PTPN7, PPM1B, HELZ, APBB1IP, IL16, TERF2IP, AGTPBP1,
AC013264.1, IL2RB, TMEM131L, CYLD, CAMK4, RHOH, ZNF410, LPXN, PTK2B, RASSF5, IKZF5, ELF1, PTGER4, ITGA4, RNF111, ITGB7, ZBTB11, IKZF1, PTPN4, PARP8, FEM1C, C3orf38, CREBRF, STAT5A, PDE4B,
RBPJ, PRKCH, RNF2, SETD2, UHRF2, ADORA2A, ICOS, TMEM184C, PIK3CG, SNAI3, DEF6, WTAP, CDK17, RORA, TNFRSF1B, MIER1, RP11-75L1.2, SELPLG, SLA, TBC1D10A, SYTL3, PIM1, RNF38, STK17B, CAPN7,
RASAL3, RAC2, FYN, SP140, RASGRP1, CD300A, BACH1, CLEC2B, GNG2, PDCD4, HUS1, KBTBD2, ITSN2, MAT2B, ZBTB2, UBR2, TRGC1, CXCR4, USP38, SAMSN1, C21orf91, SASH3, TOMM20P2, SNX20, LRRC8C,
CREB1, RETREG3, STAT4, SKAP1, TNFRSF18, AL513412.1, RCSD1, OXR1, ATP11B, GGNBP2, THEMIS, ACAP1, CD3E, ARID5A, TRAPPC8, CSGALNACT2, WAPL, LNPEP, SETX, PXK, CXCR6, LCK, RNF19A, DNAJB14, TAGAP,
HNRNPCP6, SLAMF1, ARHGAP25, ABI1, MGAT4A, SERINC1, VCPIP1, PIK3CA, PRKCQ, CCNH, USPL1, HECA, CREM, SUPT20H, PYHIN1, NFKB1, FAS, NGLY1, RP11-61L23.2, NRBF2, RESF1, GIT2, RP1-121G13.3, UBE2D1, CDC73,
JMJD1C, GPR68, CD69, HILPDA, NR1D2, WDFY1, BCLAF1, IL21R, EBLN2, GYPC, MARCHF7, MTMR6, CRKL, TRAT1, TMF1, SMCHD1, ANKRD49, SLC7A5P1, LYST, PSTPIP1, NDEL1, IRF1, PLEKHF1, ATP6V1A, MSH3,
SRGN, ARID4B, CNBP, TRIM21, DYM, CSNK1G3, CHD1, GPR137B, ERCC6L2, RGS1, ZUP1, MSL2, RAB9A, SMAP2, TOR1AIP1, TRBC1, DENND2D, PRKACB, MCUB, GTF2B, PLCL2, AOAH, KLF12, TLR1, PRDM1,
ADPRM, ZNF14, IL10RA, HMGN4, ADAM8, ETNK1, NFATC2, UBQLN2, RPS6P25, LY9, FGD3, CEACAM21, MAP3K1, SH2D1A, LDLRAD4, BTN2A2, CLEC2D, ITGB2, PLCD1, KBTBD8, LEPROTL1, SUMO4, TRAPPC11, FBXL5, PIK3R1
